Organism: Xenopus laevis
Source: Gene Ontology annotations
Aspect: molecular function
Evidence codes: IEA electronic annotation

Genes annotated directly (3):
- fasn.L (fatty acid synthase L homeolog): enables, IEA
- mcat.S (malonyl-CoA-acyl carrier protein transacylase S homeolog): enables, IEA
- mcat.L (malonyl-CoA-acyl carrier protein transacylase L homeolog): enables, IEA

GO term: [acyl-carrier-protein] S-malonyltransferase activity
Catalysis of the reaction: malonyl-CoA + [acyl-carrier protein] = CoA + malonyl-[acyl-carrier protein].
Identifier: GO:0004314
Synonyms: [acyl-carrier protein] S-malonyltransferase activity; ACP S-malonyltransferase activity
Parent terms: is a S-malonyltransferase activity
